Set: Large_Intestine-mast cell
Species: Homo sapiens
Database: Harmonizome dataset Tabula Sapiens Gene-Cell Associations
Description: mast cell from large intestine associated with CL_0000097 (Tabula Sapiens)
Set type: cell type
Association: gene-cell type associations by differential expression of gene across cell types
Measurement: gene expression by RNA-seq

Genes (100):
TPSAB1, HPGDS, SLC18A2, ADCYAP1, KIT, PROP1, IL33R, GATA2, LTC4S, CDK15, SIGLEC6, RAB33A, TTN, PRPS2, TPM1, HACD1, CACNA2D2, PDE6A, EEF1A2, GSTM3, CUBN, KLK1, CSTB, CTRC, TCAP,
RAB11FIP3, ALPK2, GATM, ERP27, ENPP3, SFTPD, ADGRB2, APOC1, SLC25A4, CNFN, SLC45A3, LAPTM4B, PKIA, ACP5, CRYZ, MLLT11, PFKP, OBSCN, AKR1B1, CRYAB, EMC10, GCSAML, FDX1, MACROD2, CPS1,
FSD2, LPCAT1, ALDOB, SPINK5, PRSS3, CMBL, S100P, ADAM12, KCNH2, PPP1R12B, CRYL1, FADS2, GCHFR, ISYNA1, HHIP, SNTA1, STRIP2, TMOD1, ST8SIA6, SLC27A2, KCNK7, SERPINE2, SMIM24, MLF1, GUCA1B,
MAOB, MDH1, DUOX1, PRICKLE1, ECHDC3, SC5D, SDK2, TMEM88, NRCAM, PDLIM5, TET1, DENND5B, DUSP4, LGALS4, CCDC141, HILPDA, CCDC28B, CADPS, LMNA, RCVRN, SHMT1, GIPC2, QPRT, RHCG, FTL
